hsa-miR-4321
Homo sapiens, Harmonizome dataset TargetScan Predicted Nonconserved microRNA Targets

Link: http://www.targetscan.org/cgi-bin/targetscan/vert_70/targetscan.cgi?mirg=hsa-miR-4321
Set type: microRNA
Association: target gene-microRNA associations predicted using nonconserved miRNA seed sequences
Measurement: association by computational motif search

Genes (27):
RGS9BP, VCL, LRIT1, AP3M1, IL6ST, FRG2C, MKLN1, FRG2, PRR20B, PRR20C, PRR20D, PRR20E, PRR20A, TP53RK, RTL9, TRIM22, TAF5L, PRKACB, PTCHD1, S1PR3, PCP4L1, PCDH18, CCL14, APBB2, RBM47,
PTGER3, CPSF6
